Organism: Caenorhabditis elegans
Source: WormEnrichr library GO Cellular Component AutoRIF Predicted zscore
Set type: genes predicted for the term from their co-expression with genes already linked to it

Genes (200):
acin-1, adr-1, alg-2, aly-3, ani-1, ari-1.2, arrd-1, asd-1, ash-2, attf-2, atz-1, bath-9, baz-2, bet-2, bra-1, brc-1, C01G6.3, C02B10.4, C05D9.7, C06E1.1, C07D10.5, C09E7.4, C17E4.20, C35E7.5, C39B5.2,
C52B9.8, cam-1, capg-1, cbp-1, cdc-14, cdc-25.2, cdk-4, cdl-1, cdt-1, cec-4, cec-5, cec-8, ced-4, ced-9, ceh-86, chd-3, chd-7, chdp-1, cht-1, citk-1, cnt-2, coh-1, ctr-9, cya-1, cyb-1,
cyk-4, dhhc-1, die-1, dnj-23, dpff-1, dpy-21, dpy-22, dpy-26, dpy-27, dsh-2, E02D9.1, EEED8.15, efl-1, elof-1, emb-5, epg-2, epg-7, eya-1, F12F6.1, F13C5.2, F16B12.6, F28H6.4, F31A3.5, F33E2.5, F33H2.3,
F36D3.1, F44F1.6, F48F7.6, F52D10.2, F53H1.4, F54D5.5, fbxc-40, fbxc-51, gei-4, gfl-1, ham-3, hcp-6, hel-1, hil-3, his-72, hlh-2, hmg-1.2, hmg-11, hrpa-1, hrpf-2, hrpr-1, hst-6, htz-1, icp-1, inx-2,
inx-3, isw-1, jhdm-1, jmjd-2, K04G7.1, kbp-2, kle-2, let-418, let-526, lido-9, lin-15B, lin-35, lin-53, lin-54, lin-65, lin-66, lsd-1, lsy-12, lsy-2, lsy-22, M02D8.3, mab-20, mcm-7, mig-14, mis-12,
mrg-1, ndc-80, nfya-1, nono-1, nova-1, nrd-1, nrde-3, pabp-2, panl-3, pap-1, pbrm-1, pcmd-1, pcn-1, pig-1, pkn-1, pola-1, pqe-1, pqn-21, R09F10.3, R11G1.7, rfc-3, rif-1.1, rnp-6, rsp-2, rsp-4,
rsp-6, rtfo-1, sam-4, sdc-1, set-1, set-10, sex-1, skr-21, sms-2, snfc-5, sop-2, spat-3, spdl-1, spr-3, swan-1, swsn-1, swsn-2.2, swsn-4, swsn-6, swsn-7, swsn-9, sys-1, T05H10.4, T05H4.11, T09B4.5,
T23C6.4, T24B8.3, T26C12.3, taf-3, tag-294, tam-1, tba-1, top-1, top-2, tres-1, ubc-3, unc-37, unc-84, ung-1, utx-1, wdr-5.1, xpo-1, Y42H9AR.4, Y82E9BR.1, Y82E9BR.17, zen-4, ZK1053.4, ZK154.5, ZK484.3, ztf-11

Gene list: NuRD complex (GO:0016581)
